Set: RO19-4603
Species: Homo sapiens
Database: Harmonizome dataset DGIdb Drug Targets 2026
Link: https://dgidb.org/results?searchType=drug&searchTerms=RO19-4603
Set type: drug
Association: protein-drug associations by data aggregation and curation
Measurement: association by data aggregation

Genes (8):
GABRA3 GABRA5 GABRA2 GABRA1 ALDH1A1 CYP2C9 CYP2C19 CYP1A2
